protein localization to cell cortex (GO:0072697)
Homo sapiens, miEAA, GO Annotations indirect mature

microRNAs (23):
hsa-miR-25-3p, hsa-miR-3677-5p, hsa-miR-6730-3p, hsa-miR-4526, hsa-miR-4766-5p, hsa-miR-4294, hsa-miR-183-5p, hsa-miR-205-5p, hsa-miR-222-3p, hsa-miR-3622b-5p, hsa-miR-18a-5p, hsa-miR-186-5p, hsa-miR-615-3p, hsa-miR-6719-3p, hsa-miR-3660, hsa-miR-1180-3p, hsa-miR-1257, hsa-miR-149-5p, hsa-miR-92a-3p, hsa-miR-6818-5p, hsa-miR-204-5p, hsa-miR-328-3p, hsa-miR-184
